Disease: Exertional Myalgia, Muscle Stiffness and Myoglobinuria
Species: Homo sapiens
Database: Rat Genome Database disease ontology annotations
Identifier: DOID:9002833
Parent terms: is a myoglobinuria; is a Myalgia
Evidence codes: IAGP association of genotype and phenotype

Genes annotated directly (1):
- DMD (dystrophin): IAGP from ClinVar PMID:19367636
